Curated Gene Ontology annotations of one organism
Evidence codes: ISS sequence or structural similarity

mitochondrial inner membrane (cellular component, GO:0005743)
- MT-CYB (Cytochrome b): located in, ISS

Organism: Artibeus hartii
